Organism: Homo sapiens
Source: ChEA3 tissue library, all tissues
Content: genes co-expressed with the factor in samples of this tissue

Co-expressed genes (300):
GIPC1 SLC2A4RG SLC25A1 LSR PPP1R14B BCAR1 NHSL3 ARHGEF16 DVL1 TRIM28 SLC25A10 ZNF598 NACC1 SACK1H CAMSAP3 SCAF1 MGAT4B UBE2M EPHB4 SLC4A2 TJP3 NECTIN2 PPDPF NELFB ZNF787
ESRRA EPS8L2 AHCY CLUH LRP5 FBXL19 ISOC2 SCRIB FBRSL1 B4GALT2 NME2 RPL8 ZMYND19 PRSS8 CEP170B SAPCD2 CENPB TRAF7 ATAD3A AKT1S1 HDGF ST14 UBE2S TPRN PPP1R16A
SSH3 MTA1 ZNF768 IRAK1 PTBP1 GNA11 KIAA2013 VWA1 DDX54 TMEM54 PTPA DUS1L COMTD1 CLDN7 PKP3 SPINT1 PLCB3 CDC42EP1 AP3D1 CBLC TRIP6 STRN4 ECI1 CNOT12 AURKAIP1
MAZ NCLN ERF MMP15 PYCR1 PTPRF POLRMT EPN1 REPIN1 CLDN3 LMNB2 AGRN TMEM250 U2AF2 NT5DC2 SPINDOC INTS1 CDC34 SREBF1 MRPS34 KHSRP MAP2K2 LZTS2 PTGES2 MYH14
MYO1C CDK16 KDELR1 SLC1A5 ZNF205 PIK3R2 RAC3 H2AX MRPL12 FASN DAG1 SRM LONP1 ACTN4 CARM1 TRAF4 GNB2 BAG6 SENP3 PRPF19 LRP3 MBD3 SLC27A4 SLC52A2 CLDN4
VARS1 STUB1 ZNF358 EIF3B TOMM40 RPUSD1 TEAD3 BAHD1 GFER CDT1 MZT2B TST JUP PTMS TMUB1 LRRC45 CHPF RPS10 CGN ICMT PWWP2B MOGS PELP1 SERINC2 BTBD2
BSG TUFM ESRP2 UPF1 ADAM15 CAPN1 SHB DAPK3 ALYREF WDR5 HNRNPAB ELMO3 PKMYT1 LSM4 ZNF219 CD151 E2F1 PCYT2 RHBDF1 RPS2 PACSIN3 RNF187 YIPF2 TUBB4B ADRM1
DYNC2I2 TMEM129 NHERF2 SLC39A7 JPT2 CAPN15 COL18A1 BAIAP2L1 PRELID1 SMPD4 FKBP4 CYC1 AP1S1 CAPNS1 PLXNB2 PHB1 EIF5A EPS8L1 PGAP6 POR MISP MYBL2 IRF2BP1 SLC6A8 UBQLN4
SF3A2 CTXN1 BOK TEAD4 APH1A SDF4 SIX5 CTB-50L17.10 STARD10 MDK CORO1B CHCHD10 PCGF2 NPM3 INF2 TRAP1 ASS1 SMG5 HNRNPL RPL7A PRR12 FBXL6 CSNK1E PLEKHG6 LRFN4
SCYL1 EIF4G1 JAG2 MRPL4 CDC42BPB MYBBP1A DAZAP1 FGFRL1 PSMD3 AKT1 PRKCSH FBL SLC39A1 MLLT1 GAL DHCR7 LRRC59 KIF1C GANAB TCF3 TMED9 LAMA5 GPAA1 THOP1 CDKN2A
TTLL12 THAP4 ADRA2C MRPL41 CANT1 TCOF1 SPINT2 AP1M2 SSRP1 GPS1 NOC2L KRT19 AGPAT2 RAB25 EPCAM FAM171A2 RFNG RTKN MLEC SPR RCC1L WWC1 RAB1B GADD45GIP1 KLC2
VPS37C ZNF865 GATAD2A B3GNT3 CTDNEP1 EEF2 FSCN1 RBM42 CD81 LGALS3BP CUEDC1 LAD1 PCDH1 P4HB UBA1 SLC33A2 FGFR4 ELF3 CLPTM1 CHERP SURF4 NIBAN2 ZNF777 RHOD TMEM259

Transcription factor: NR2F6 (nuclear receptor subfamily 2 group F member 6)
